Organism: Homo sapiens
Source: miEAA, miRTarBase mature

microRNAs (22):
- hsa-miR-1228-3p
- hsa-miR-1306-5p
- hsa-miR-149-3p
- hsa-miR-3141
- hsa-miR-3153
- hsa-miR-329-3p
- hsa-miR-335-5p
- hsa-miR-362-3p
- hsa-miR-3663-3p
- hsa-miR-4421
- hsa-miR-4728-5p
- hsa-miR-5699-3p
- hsa-miR-660-3p
- hsa-miR-6733-5p
- hsa-miR-6736-3p
- hsa-miR-6739-5p
- hsa-miR-6748-3p
- hsa-miR-6768-3p
- hsa-miR-6783-5p
- hsa-miR-6785-5p
- hsa-miR-6883-5p
- hsa-miR-8485

microRNA set: JAKMIP3
